# DNDI1416988

Organism: Homo sapiens
Source: DGIdb

Targets (5):
- NPC1 (NPC intracellular cholesterol transporter 1): DTC
- RAB9A (RAB9A, member RAS oncogene family): DTC
- SMN1 (survival of motor neuron 1, telomeric): DTC
- SMN2 (survival of motor neuron 2, centromeric): DTC
- TP53 (tumor protein p53): DTC
